peptidyl-tRNA hydrolase activity
Candida dubliniensis CD36, Gene Ontology annotations

Catalysis of the reaction: an N-acyl-L-alpha-aminoacyl-tRNA + H2O = an N-acyl-L-amino acid + a tRNA + H+.

Identifier: GO:0004045
Synonyms: aminoacyl-tRNA hydrolase reaction
Parent terms: is a carboxylic ester hydrolase activity; is a catalytic activity, acting on a tRNA
Aspect: molecular function
Evidence codes: IEA electronic annotation

Genes annotated directly (1):
- CD36_16730 (uncharacterized protein): enables, IEA
